ruptured lens capsule
Mus musculus, Mouse Genome Informatics, Mammalian Phenotype annotations of single-gene genotypes

a break or tear in the elastic, clear, membrane-like structure, that is outer most layer of the lens

Identifier: MP:0008841
Parent terms: is a abnormal lens capsule morphology

Genes whose perturbation gives this phenotype (15):
- Pxdn (peroxidasin): Pxdn<mhdakta048>/Pxdn<mhdakta048> PMID:24895407
- Sparc (secreted acidic cysteine rich glycoprotein): Sparc<tm1Hwe>/Sparc<tm1Hwe> PMID:9856777
- Gja8 (gap junction protein, alpha 8): Gja8<Lop10>/Gja8<Lop10> PMID:11875045; Gja8<L1>/Gja8<L1> PMID:16611690; Gja8<L1>/Gja8<+> PMID:16611690
- Cryaa (crystallin, alpha A): Cryaa<tm1Ady>/Cryaa<tm1Ady> PMID:19619312; Cryaa<tm1Ady>/Cryaa<+> PMID:19619312
- Tbc1d20 (TBC1 domain family, member 20): Tbc1d20<bs>/Tbc1d20<bs> PMID:24239381; Tbc1d20<em1Djsi>/Tbc1d20<em1Djsi> PMID:25476608
- Bcar3 (breast cancer anti-estrogen resistance 3): Bcar3<tm1Lern>/Bcar3<tm1Lern> PMID:19365570
- Tgfa (transforming growth factor alpha): Tgfa<tm1Unc>/Tgfa<tm1Unc> PMID:8477445
- Lim2 (lens intrinsic membrane protein 2): Lim2<To3>/Lim2<To3> PMID:9238094
- Nhs (NHS actin remodeling regulator): Nhs<Xcat>/Y PMID:8282045; Nhs<Xcat>/Nhs<Xcat> PMID:8282045
- Cat3 (dominant cataract 3): Cat3<vl>/Cat3<+> PMID:7035547
- Cryga (crystallin, gamma A): Cryga<Tol>/Cryga<Tol> PMID:15037589; Cryga<Tol>/Cryga<+> PMID:15037589
- Tdrd7 (tudor domain containing 7): Tdrd7<nmf166>/Tdrd7<nmf166> PMID:21436445
- Hsf4 (heat shock transcription factor 4): Hsf4<tm1Anak>/Hsf4<tm1Anak> PMID:15483628
- ec: ec/ec PMID:13969965
- Cryge (crystallin, gamma E): Cryge<t>/Cryge<+> PMID:1973159; Cryge<t>/Cryge<t> PMID:1973159
